Organism: Bos taurus
Source: Gene Ontology annotations
Aspect: biological process
Evidence codes: IEA electronic annotation

Genes annotated directly (1):
- SLC4A11 (solute carrier family 4 member 11): involved in, IEA

Further genes annotated to more specific terms (22):
- A0AAA9S9T4
- A0AAF6YHR7
- AHCYL1 (adenosylhomocysteinase like 1)
- AQP1 (aquaporin 1)
- AQP10 (aquaporin 10)
- AQP12 (aquaporin 12)
- AQP2 (aquaporin 2)
- AQP3 (aquaporin 3)
- AQP4 (aquaporin 4)
- AQP5 (aquaporin 5)
- AQP7 (aquaporin 7)
- AQP8 (aquaporin 8)
- AQP9 (aquaporin 9)
- AVPR2 (arginine vasopressin receptor 2)
- CFTR (CF transmembrane conductance regulator)
- CLDN18 (claudin 18)
- HAS2 (hyaluronan synthase 2)
- HYAL2 (hyaluronidase 2)
- MIP (major intrinsic protein of lens fiber)
- SLC14A1 (solute carrier family 14 member 1)
- SLC5A1 (solute carrier family 5 member 1)
- UPK3A (uroplakin 3A)

GO term: fluid transport
The directed movement of substances that are in liquid form in normal living conditions into, out of or within a cell, or between cells, by means of some agent such as a transporter or pore.
Identifier: GO:0042044
Parent terms: is a transport
Child terms with annotated genes: water transport (20); epithelial fluid transport (7)
